Organism: Canis lupus familiaris
Source: Gene Ontology annotations
Aspect: biological process
Evidence codes: IEA electronic annotation

Genes annotated directly: involved in, IEA (4):
BMPR2 DDIT3 HOXA1 SCN11A

Further genes annotated to more specific terms (31):
SOX4, HEY2, DLL4, CHRD, EDN1, PDGFRB, LOC609612, JAG2, SMAD7, PROX1, FOXH1, NGFR, MYLK, TFAP2B, TBX2, BMP4, STRA6, TGFBR2, GJA5, NOG, NKX3-1, EFEMP2, NOTCH1, EDNRA, ENG,
PKD2, TGFB2, ANGPTL3, JAG1, BMPR1A, FOXF1

GO term: artery development
The progression of the artery over time, from its initial formation to the mature structure. An artery is a blood vessel that carries blood away from the heart to a capillary bed.
Identifier: GO:0060840
Parent terms: is a blood vessel development
Child terms with annotated genes: aorta development (22); artery morphogenesis (30)
